Panel: Polydactyly
Species: Homo sapiens
Database: PanelApp Australia gene panels (green: diagnostic grade; amber: borderline; red: low evidence)
Description: This panel was developed and is maintained by VCGS. It contains genes that cause syndromic and non-syndromic polydactyly.
Parent terms: is a Dysmorphic and congenital abnormality syndromes

Genes on the panel (143):
- TBX3 (T-box transcription factor 3): green, (monoallelic)
- IFT43 (intraflagellar transport 43): green, (biallelic)
- SMOC1 (SPARC related modular calcium binding 1): green, (biallelic)
- IFT172 (intraflagellar transport 172): green, (biallelic)
- TFAP2A (transcription factor AP-2 alpha): green, (monoallelic)
- SDCCAG8 (SHH signaling and ciliogenesis regulator SDCCAG8): red, (biallelic; Bardet-Biedl syndrome 16, MIM# 615993) PMID:20835237 PMID:22626039
- HMGB1 (high mobility group box 1): green, (monoallelic; brachyphalangy, polydactyly, and tibial aplasia/hypoplasia MIM#163905) PMID:34159400 PMID:36755093
- FRAS1 (Fraser extracellular matrix complex subunit 1): green, (biallelic)
- PITX1 (paired like homeodomain 1): green, (monoallelic)
- IFT27 (intraflagellar transport 27): green, (biallelic)
- MKKS (MKKS centrosomal shuttling protein): green, (biallelic)
- SCNM1 (sodium channel modifier 1): green, (biallelic; Orofaciodigital syndrome 19, MONDO:0859310) PMID:41291844 PMID:36084634
- GLI3 (GLI family zinc finger 3): green, (monoallelic; Greig cephalopolysyndactyly syndrome, MIM# 175700; Pallister-Hall syndrome, MIM# 146510) PMID:32591344
- EBP (EBP cholestenol delta-isomerase): green, (x-linked)
- IFT54 (intraflagellar transport 54): green, (biallelic; Senior-Loken syndrome 9, MIM# 616629; MONDO:0014712) PMID:26487268 PMID:18364699
- GPC3 (glypican 3): green, (x-linked)
- TOPORS (TOP1 binding arginine/serine rich protein, E3 ubiquitin ligase): amber, (biallelic; MONDO:0005308; ciliopathy) PMID:34132027
- TFAP2B (transcription factor AP-2 beta): green, (monoallelic)
- TMEM216 (transmembrane protein 216): green, (biallelic)
- BBS7 (Bardet-Biedl syndrome 7): green, (biallelic; Bardet-Biedl syndrome 7, MIM# 615984; MONDO:0014435) PMID:12567324 PMID:21937992
- BBS2 (Bardet-Biedl syndrome 2): green, (biallelic)
- SALL4 (spalt like transcription factor 4): green, (monoallelic)
- KIF7 (kinesin family member 7): green, (biallelic)
- CPLANE2 (ciliogenesis and planar polarity effector complex subunit 2): green, (biallelic; Ciliopathy, MONDO:0005308, CPLANE2-related) PMID:40593758
- MKS1 (MKS transition zone complex subunit 1): green, (biallelic)
- CPLANE1 (ciliogenesis and planar polarity effector complex subunit 1): green, (biallelic; Joubert syndrome 17, MIM# 614615; MONDO:0013824) PMID:22425360 PMID:24178751
- DYNC2LI1 (dynein cytoplasmic 2 light intermediate chain 1): green, (biallelic; Short-rib thoracic dysplasia 15 with polydactyly (MIM#617088)) PMID:33030252
- DYNC2I1 (dynein 2 intermediate chain 1): green, (biallelic; Short-rib thoracic dysplasia 8 with or without polydactyly, MIM# 615503; Retinitis pigmentosa) PMID:23910462 PMID:29271569
- B9D2 (B9 domain containing 2): green, (biallelic; Joubert syndrome 34, MIM#614175; Meckel syndrome 10, MIM#614175) PMID:26092869 PMID:21763481
- USP9X (ubiquitin specific peptidase 9 X-linked): green, (x-linked; Intellectual developmental disorder 99 MIM#300919; syndromic, female-restricted Intellectual developmental disorder 99 MIM#300968)
- BMP4 (bone morphogenetic protein 4): green, (monoallelic)
- TMEM231 (transmembrane protein 231): green, (biallelic)
- FGF10 (fibroblast growth factor 10): green, (monoallelic)
- PIK3CA (phosphatidylinositol-4,5-bisphosphate 3-kinase catalytic subunit alpha): green, (other; Megalencephaly-capillary malformation (MCAP) syndrome , MIM#602501)
- ALX3 (ALX homeobox 3): red, (biallelic; Frontonasal dysplasia 1, MIM#136760) PMID:19409524
- INPP5E (inositol polyphosphate-5-phosphatase E): green, (biallelic)
- PRKACA (protein kinase cAMP-activated catalytic subunit alpha): green, (monoallelic; Cardioacrofacial dysplasia 1, MONDO:0030876) PMID:33058759 PMID:31130284
- EVC2 (EvC ciliary complex subunit 2): green, (both monoallelic and biallelic; Ellis-van Creveld syndrome, MIM# 225500 Weyers acrofacial dysostosis, MIM# 193530)
- MEGF8 (multiple EGF like domains 8): green, (biallelic)
- IQCE (IQ motif containing E): green, (biallelic; Polydactyly, postaxial, type A7 MIM#617642) PMID:31549751 PMID:28488682
- TWIST1 (twist family bHLH transcription factor 1): green, (monoallelic; Robinow-Sorauf syndrome, MIM# 180750)
- TRIM32 (tripartite motif containing 32): red, (biallelic; Bardet-Biedl syndrome 11, MIM# 615988) PMID:16606853
- TTC21B (tetratricopeptide repeat domain 21B): green, (both monoallelic and biallelic)
- B9D1 (B9 domain containing 1): green, (biallelic; Ciliopathy, MONDO:0005308, B9D1-related) PMID:24886560 PMID:21493627
- CEP164 (centrosomal protein 164): green, (biallelic; Bardet-Biedl syndrome; Nephronophthisis 15, MIM# 614845) PMID:34132027 PMID:34013113
- DYNC2H1 (dynein cytoplasmic 2 heavy chain 1): green, (biallelic; Short-rib thoracic dysplasia 3 with or without polydactyly, MIM# 613091; MONDO:0013127) PMID:19442771 PMID:19361615
- EFCAB7 (EF-hand calcium binding domain 7): amber, (biallelic; Polydactyly (MONDO:0021003), EFCAB7-related)
- TMEM107 (transmembrane protein 107): green, (biallelic; Meckel syndrome 13 MIM#617562; Orofaciodigital syndrome XVI MIM#617563) PMID:22698544 PMID:26123494
- BBS12 (Bardet-Biedl syndrome 12): green, (biallelic)
- SALL1 (spalt like transcription factor 1): green, (monoallelic)
- MAX (MYC associated transcriptional regulator X): green, (monoallelic; Polydactyly-macrocephaly syndrome, MIM# 620712) PMID:38141607
- HOXD13 (homeobox D13): green, (monoallelic; Synpolydactyly 1, MIM#	186000)
- CC2D2A (coiled-coil and C2 domain containing 2A): green, (biallelic)
- PORCN (porcupine O-acyltransferase): green, (x-linked)
- BBS4 (Bardet-Biedl syndrome 4): green, (biallelic; Bardet-Biedl syndrome 4, MIM#615982; MONDO:0014433) PMID:12016587 PMID:11381270
- CDK20 (cyclin dependent kinase 20): green, (biallelic; Lemire-Marshall-Drivas-Chitayat syndrome, MIM# 621676) PMID:42409022
- TBX22 (T-box transcription factor 22): red, (x-linked; Cleft palate with ankyloglossia, MIM# 303400; Abruzzo-Erickson syndrome, MIM# 302905) PMID:11559848 PMID:12374769
- ALMS1 (ALMS1 centrosome and basal body associated protein): red, (biallelic; Alstrom syndrome, MIM#203800)
- FGFR2 (fibroblast growth factor receptor 2): green, (monoallelic)
- DHCR7 (7-dehydrocholesterol reductase): green, (biallelic; Smith-Lemli-Opitz syndrome - MIM#270400)
- DYNLT2B (dynein light chain Tctex-type 2B): green, (biallelic; Short-rib thoracic dysplasia 17 with or without polydactyly, MIM# 617405) PMID:26044572 PMID:25830415
- LMBR1 (limb development membrane protein 1): green, (monoallelic; Polydactyly, preaxial type II, MIM#	174500)
- TCTN2 (tectonic family member 2): green, (biallelic; Joubert syndrome 24, MIM# 616654; MONDO:0014724) PMID:21462283 PMID:21565611
- FGFR3 (fibroblast growth factor receptor 3): green, (monoallelic)
- IFT140 (intraflagellar transport 140): green, (biallelic; Short-rib thoracic dysplasia 9 with or without polydactyly, MIM# 266920) PMID:22503633 PMID:23418020
- AKT3 (AKT serine/threonine kinase 3): green, (monoallelic; Megalencephaly-polymicrogyria-polydactyly-hydrocephalus syndrome 2, MIM#	615937)
- MBTPS2 (membrane bound transcription factor peptidase, site 2): red, (x-linked)
- HYLS1 (HYLS1 centriolar and ciliogenesis associated): green, (biallelic; Hydrolethalus syndrome (MIM#236680)) PMID:15843405 PMID:18648327
- CIBAR1 (CBY1 interacting BAR domain containing 1): green, (biallelic; Polydactyly, postaxial, type A9, MIM#	618219) PMID:30395363 PMID:38853702
- UBE3B (ubiquitin protein ligase E3B): green, (biallelic; Kaufman oculocerebrofacial syndrome, MIM# 244450; MONDO:0009485) PMID:23200864 PMID:23200864
- PDE6D (phosphodiesterase 6D): amber, (biallelic; Joubert syndrome 22, OMIM #615665) PMID:24166846 PMID:30423442
- AHI1 (Abelson helper integration site 1): red, (biallelic; Joubert syndrome 3, MIM#	608629)
- WDPCP (WD repeat containing planar cell polarity effector): green, (biallelic; Bardet-Biedl syndrome 15, MIM# 615992; OFD) PMID:20671153 PMID:25427950
- FGFR1 (fibroblast growth factor receptor 1): green, (monoallelic)
- CEP41 (centrosomal protein 41): green, (biallelic)
- LRP4 (LDL receptor related protein 4): red, (both monoallelic and biallelic; Cenani-Lenz syndactyly syndrome, MIM#	212780; Sclerosteosis 2, MIM#	614305)
- CEP290 (centrosomal protein 290): green, (biallelic)
- LZTFL1 (leucine zipper transcription factor like 1): green, (biallelic)
- MYCN (MYCN proto-oncogene, bHLH transcription factor): green, (monoallelic; Megalencephaly-polydactyly syndrome, MIM# 620748)
- C2CD3 (C2 domain containing 3 centriole elongation regulator): green, (biallelic)
- MAPKAPK5 (MAPK activated protein kinase 5): green, (biallelic; Neurocardiofaciodigital syndrome, MIM# 619869) PMID:33442026
- IFT57 (intraflagellar transport 57): amber, (biallelic; Bardet-Bield syndrome; ciliopathy - MONDO:0005308)
- HNRNPK (heterogeneous nuclear ribonucleoprotein K): green, (monoallelic)
- KIAA0825 (KIAA0825): green, (biallelic; Polydactyly, postaxial, type A10, MIM#	618498) PMID:32147526 PMID:30982135
- TCTN3 (tectonic family member 3): green, (biallelic)
- NEK1 (NIMA related kinase 1): green, (biallelic; Short-rib thoracic dysplasia 6 with or without polydactyly, MIM# 263520) PMID:21211617 PMID:22499340
- LEF1 (lymphoid enhancer binding factor 1): green, (both monoallelic and biallelic; Ectodermal dysplasia 17 with or without limb malformations, MIM# 621224) PMID:35583550
- CILK1 (ciliogenesis associated kinase 1): green, (biallelic; Endocrine-cerebroosteodysplasia, MIM# 612651)
- ZRSR2 (zinc finger CCCH-type, RNA binding motif and serine/arginine rich 2): green, (x-linked; Orofaciodigital syndrome XXI, MIM# 301132) PMID:38158857
- BBS1 (Bardet-Biedl syndrome 1): green, (biallelic; Bardet-Biedl syndrome 1, MIM#	209900)
- BHLHA9 (basic helix-loop-helix family member a9): green, (biallelic; Syndactyly, mesoaxial synostotic, with phalangeal reduction, MIM# 609432) PMID:25466284 PMID:34272776
- EVC (EvC ciliary complex subunit 1): green, (biallelic; Ellis-van Creveld syndrome, MIM# 225500)
- OFD1 (OFD1 centriole and centriolar satellite protein): green, (x-linked)
- GRIP1 (glutamate receptor interacting protein 1): green, (biallelic)
- HOXA13 (homeobox A13): green, (monoallelic)
- CENPF (centromere protein F): green, (biallelic)
- CKAP2L (cytoskeleton associated protein 2L): green, (biallelic)
- TBX5 (T-box transcription factor 5): green, (monoallelic)
- DDX59 (DEAD-box helicase 59): green, (biallelic; Orofaciodigital syndrome V (MIM#174300)) PMID:29127725 PMID:23972372
- CCND2 (cyclin D2): green, (monoallelic)
- BBS10 (Bardet-Biedl syndrome 10): green, (biallelic)
- ARL6 (ARF like GTPase 6): green, (biallelic; Bardet-Biedl syndrome 3, MIM# 600151) PMID:15258860 PMID:32361989
- ZNF141 (zinc finger protein 141): red, (biallelic; Polydactyly, postaxial, type A6, MIM# 615226) PMID:23160277
- SPINT2 (serine peptidase inhibitor, Kunitz type 2): green, (biallelic; Diarrhoea 3, secretory sodium, congenital, syndromic, MIM# 270420; MONDO:0010036) PMID:19185281 PMID:20009592
- RBM10 (RNA binding motif protein 10): green, (x-linked)
- IFT52 (intraflagellar transport 52): green, (biallelic; Short-rib thoracic dysplasia 16 with or without polydactyly, MIM# 617102) PMID:26880018 PMID:27466190
- WDR35 (WD repeat domain 35): green, (biallelic; Cranioectodermal dysplasia 2, MIM#613610; MONDO:0013323) PMID:33421337 PMID:29134781
- RAB23 (RAB23, member RAS oncogene family): green, (biallelic)
- SETD5 (SET domain containing 5): green, (monoallelic; Intellectual developmental disorder, autosomal dominant 23 (MIM#615761)) PMID:32793091 PMID:29484850
- TMEM17 (transmembrane protein 17): green, (biallelic; Meckel syndrome MONDO:0018921, TMEM17-related)
- WNT7A (Wnt family member 7A): green, (biallelic; Santos syndrome, MIM# 613005; Fuhrmann syndrome 228930)
- PNPLA6 (patatin like domain 6, lysophospholipase): red, (biallelic; Laurence-Moon syndrome - MIM#245800; Boucher-Neuhauser syndrome - MIM#215470) PMID:35069422 PMID:33818269
- BBS9 (Bardet-Biedl syndrome 9): green, (biallelic; Bardet-Biedl syndrome 9, MIM#615986; MONDO:0014437) PMID:16380913 PMID:22353939
- DYNC2I2 (dynein 2 intermediate chain 2): green, (biallelic)
- FREM2 (FRAS1 related extracellular matrix 2): green, (biallelic)
- KIAA0586 (KIAA0586): green, (biallelic)
- SC5D (sterol-C5-desaturase): green, (biallelic)
- BBS5 (Bardet-Biedl syndrome 5): green, (biallelic; Bardet-Biedl syndrome 5, MIM#615983; MONDO:0014434) PMID:19252258 PMID:15137946
- PIK3R2 (phosphoinositide-3-kinase regulatory subunit 2): green, (monoallelic)
- PROM1 (prominin 1): red, (both monoallelic and biallelic; Cone-rod dystrophy 12, MIM# 612657; Macular dystrophy, retinal, 2, MIM# 608051)
- RPGRIP1L (RPGRIP1 like): green, (biallelic)
- GLI1 (GLI family zinc finger 1): green, (both monoallelic and biallelic; Polydactyly, postaxial, type A8 MIM#618123; Polydactyly, preaxial I MIM#174400) PMID:34721536 PMID:31621941
- MAP3K20 (mitogen-activated protein kinase kinase kinase 20): green, (biallelic; Split-foot malformation with mesoaxial polydactyly MIM#616890) PMID:26755636 PMID:32266845
- SHH (sonic hedgehog signaling molecule): green, (monoallelic)
- NPHP3 (nephrocystin 3): green, (biallelic)
- TMEM67 (transmembrane protein 67): green, (biallelic)
- TTC8 (tetratricopeptide repeat domain 8): green, (biallelic; Bardet-Biedl syndrome 8, MIM# 615985) PMID:14520415 PMID:19797195
- PRKACB (protein kinase cAMP-activated catalytic subunit beta): green, (monoallelic; Cardioacrofacial dysplasia 2, MONDO:0030877) PMID:33058759
- LBR (lamin B receptor): green, (biallelic; Greenberg skeletal dysplasia, MIM#	215140)
- RAB34 (RAB34, member RAS oncogene family): green, (biallelic; Orofaciodigital syndrome 20, MIM#620718) PMID:37619988 PMID:37384395
- GDF5 (growth differentiation factor 5): green, (both monoallelic and biallelic)
- IFT80 (intraflagellar transport 80): green, (biallelic)
- TMEM237 (transmembrane protein 237): green, (biallelic; Joubert syndrome 14, MIM# 614424) PMID:22152675
- WDR19 (WD repeat domain 19): green, (biallelic)
- GLI2 (GLI family zinc finger 2): green, (monoallelic)
- CD96 (CD96 molecule): amber, (monoallelic; C syndrome, MIM#211750) PMID:17847009
- SMO (smoothened, frizzled class receptor): green, (both monoallelic and biallelic; Microcephaly, congenital heart disease, polydactyly, aganglionosis; Pallister-Hall-like syndrome	, MIM#241800) PMID:32413283 PMID:27236920
- ARMC8 (armadillo repeat containing 8): red, (unknown)
- TMEM138 (transmembrane protein 138): green, (biallelic)
- ZSWIM6 (zinc finger SWIM-type containing 6): green, (monoallelic)
- CSPP1 (centrosome and spindle pole associated protein 1): green, (biallelic; Joubert syndrome 21, MIM# 615636; MONDO:0014288) PMID:24360808 PMID:24360803
- CEP120 (centrosomal protein 120): green, (biallelic; Short-rib thoracic dysplasia 13 with or without polydactyly, MIM# 616300) PMID:25361962 PMID:27208211
- SLC30A7 (solute carrier family 30 member 7): amber, (monoallelic; Joubert syndrome (MONDO:0018772), SLC30A7-related)
